Disease: ichthyosis, annular epidermolytic 1
Species: Homo sapiens
Database: GenCC gene-disease validity submissions
Identifier: MONDO:0100303

Genes (2):
- KRT10 (keratin 10): strong (autosomal dominant, Labcorp Genetics (formerly Invitae)) PMID:1381287 PMID:7512983
- KRT1 (keratin 1): strong (autosomal dominant, Labcorp Genetics (formerly Invitae)) PMID:7507151 PMID:7512983
